FHY3 (far-red elongated hypocotyls 3)
Arabidopsis thaliana, UniBind robust binding sites

Method: ChIP-seq peaks with a well-placed motif match, within 1000 bases of a transcription start site

Genes with a site, most supported first (1117):
CIPK9, AT1G01310, AT1G01490, SPPL4, SPL8, ATDUF1, DBE1, AT1G03730, GBF4, AT1G04233, AT1G04453, TPS7, AT1G04607, PLL5, GLP5, HYL1, AT1G09710, AT1G11700, AT1G11960, AT1G11970, AT1G12380, EIF4B2, AT1G13360, AT1G13380, MAP65-7,
AVP1, AT1G05263, AT1G16750, AT1G17620, EPR1, AT1G19480, AT1G20030, SMT2, NADK2, p24delta5, ARL1, AT1G27290, AT1G28280, AT1G31790, CYP97A3, XLG3, AT1G06627, AT1G06633, AT1G32920, AT1G06717, OHP2, ALDH3H1, RD21A, AT1G48280, AT1G50659,
AT1G50660, MKK4, ERF8, DEK1, AT1G56140, AT1G58220, AT1G61930, AT1G62520, AT1G62870, AT1G63220, GPX8, AT1G66900, LOX6, HWI1, AT1G71070, AT1G09267, AT1G71865, GTE3, AT1G73160, AT1G09407, AT1G73710, AT1G75230, AT1G76140, AT1G77480, TAPX,
AUF1, AT1G78420, MSL6, AT1G78790, AT1G79060, AT1G79510, PAHX, PFS2, PDLP6, AT2G04335, AT2G07170, KEA4, ALE2, PIA1, AT2G20635, TIM, AT2G25610, AT2G26520, ARF10, SKdZeta, AT2G30985, AGO6, COP1, EDA12, AT2G38410,
AT2G38420, AT2G39805, HOS1, AT2G09110, ELF4, AT2G40116, AT2G40820, BZIP17, MYBC1, SIB2, AT2G41990, AT2G42180, AT2G42190, AT2G42247, AT2G43320, INT1, AT2G43930, BGLU17, AT2G09540, AT2G45820, DTA2, UBC6, AT2G46060, AT2G46308, CRF5,
AT2G46735, CCA1, GolS1, AT3G01430, AT3G01516, AT3G02500, AT3G03130, AT3G03140, GAPC1, AT3G04485, AT3G06280, A/N-InvC, AT3G06670, ATSIK, AT3G09620, BZIP28, BUG22, AT3G12320, AT3G12545, FDM3, TBL41, JAZ3, DAC, AT3G19340, MPC,
AT3G19540, ARC5, AT3G21140, BBX32, AT3G21215, MKK5, EDA6, AT3G04565, AT3G04575, AT3G24518, HSFC1, AT3G27050, SOS5, TIM9, NAC062, AT3G49540, ARLA1C, MYB77, CYCD3;3, HR1, AT3G51950, AT3G54000, AT3G08685, AT3G56480, BZIP49,
AT3G57930, AT3G57940, PP2A-4, AT3G58510, AT3G09145, WRKY69, CSY2, AT3G58760, BGLU16, AT3G60340, AT3G09365, CDS5, AT3G61260, AT3G61270, RRP41, CRF6, AT3G61826, AT3G61829, RTFL14, AT3G63090, HAM3, EDA8, AT4G03555, AT4G03575, AT4G01290,
SEC15B, AT4G03340, AT4G04535, AT4G03600, AT4G03610, PUX4, FBH2, AT4G09630, AT4G09965, AT4G09970, AT4G12290, SSP4b, AT4G18150, AT4G18950, AT4G20040, SPHK2, SPHK1, PUX3, AT4G22160, IQD22, AT4G25030, AT4G28330, PHR1, AT4G30350, AT4G31170,
AT4G31180, AT4G32020, AT4G32290, AT4G32530, AT4G33170, AT4G33180, EDA9, AT4G35380, SPT, AT4G37895, AT4G38700, AT4G09765, SAUR15, SHL1, AT5G00745, LAX1, EXPA9, AT5G02460, AT5G02720, AT5G02730, AT5G02740, RABC2A, AT5G04520, SIR, PYL5,
FLA17, TCP11, AT5G12440, SFC, AT5G13310, PAO1, AT5G14690, AT5G15340, AT5G15360, AT5G16550, SPL7, AT5G19050, TBL11, AT5G19480, TGH, NF-YB13, RUP2, AT5G42950, AT5G45700, AT5G46170, AT5G06985, AT5G06995, AT5G07015, AT5G47635, NF-YB2,
AT5G48335, AT5G50900, SWI1, ATTPPA, AT5G53570, AT5G56880, RHL41, AT5G09035, IQD23, NPX1, AT5G63340, AT5G63620, ALC, AT5G09835, TOE3, AT5G67200, AT5G09855, MYBR1, BT4, AT5G67488, AT1G01300, AT1G02660, AT1G02670, AT1G04150, MAPKKK18,
GSK1, PLA-I{gamma}1, LIG1, AT1G08940, PGSIP5, AT1G04697, AT1G09390, AT1G09920, AT1G11090, ACR8, AT1G13143, AT1G05037, ELF5A-1, CCMH, AT1G15800, AT1G15810, AT1G17145, AT1G17790, NUDT4, GLP4, AT1G21080, AT1G21520, AUF2, ZYP1a, AT1G22270,
FRO3, AT1G23390, IPT6, AT1G25420, PFT1, AT1G25550, AT1G28070, DYL1, AT1G06527, ESP3, MYC2, EMB3003, PHI-1, FBH1, TTL1, BPEp, AT1G63470, AT1G63950, RGL1, AT1G67340, ANN5, IAR1, U4.11p, LGT8, AT1G70600,
ABCB26, GLIP6, CRF8, AT1G72100, ERO1, NUDT21, AT1G75200, AT1G75210, AT1G09573, GH9B7, COG0212, AT1G76740, ARF17, SULTR1;2, AtkdsA1, AT1G80440, ATMAP65-6, PQL3, AT2G01920, AT2G03690, AT2G03700, AT2G04555, CR88, AT2G07752, AT2G07753,
AT2G07754, AT2G07774, AT2G15020, EXL5, AT2G17880, HA1, MIOX2, MIPS2, AT2G22241, AT2G22280, RABH1d, AT2G22790, TET8, AT2G25520, AXS1, PLL4, EXPA6, AT2G29970, GH9B8, AT2G33510, LYK5, MOR1, AT2G08775, AT2G35880, BLH1,
AT2G35945, AT2G37035, EXP3, FHY1, AT2G38680, AT2G39865, AT2G41550, NTRC, AT2G41980, AT2G42450, AT2G42455, PP2A-3, AT2G42510, AT2G42900, AT2G42910, IQD14, AT2G44360, AT2G09585, AT2G09590, AT2G44920, AT2G45040, AT2G45590, AT2G45750, AT2G45850, RP2,
AT3G01210, AT3G01165, AT3G02840, AT3G01205, AT3G02910, RGL2, AT3G03702, RIF10, AT3G01425, AT3G04184, AT3G04443, AT3G04450, TBL10, AT3G06085, AT3G07195, AT3G07580, AT3G07590, AT3G07760, AT3G08680, AT3G08960, ATERDJ3A, AT3G02825, NF-YA6, AT3G14067, AT3G14960,
ERF4, AT3G03035, AT3G03045, AT3G03055, AT3G03065, AT3G15220, AT3G15240, ROD1, AT3G19274, ZF2, BUB3.1, BBX31, BAM1, AT3G25870, AT3G26130, AT3G26395, EIF4B1, AT3G26440, ARO4, AT3G27270, SDH2-1, AT3G05305, CAF1a, AT3G44380, AT3G07625,
AT3G47000, AT3G47010, AT3G47020, PYE, MAG2, AT3G49210, AT3G52605, AT3G52610, RIP3, AT3G53360, AT3G56010, SIB1, AT3G58570, PAR2, MTHFR1, HAM2, AT3G61310, AT3G61320, TKL, ADNT1, EXO, NUDX14, AT4G11985, AT4G17800, PYR1,
WRKY28, AT4G07030, DER2.1, AT4G21820, AT4G21926, AT4G21930, CPK15, ARF9, MC2, SRS2, TBL18, ACYB-2, AT4G25580, AT4G26450, AT4G26555, FIM1, ATS1, AT4G30780, AT4G30970, MIR156b, AT4G30975, RR10, AT4G32440, AT4G32680, GLB3,
AT4G33080, PAB2, XLG2, HOS3-1, ACD2, AT4G37225, AT4G37230, AT4G37235, AT4G37553, AT4G38090, AT4G38092, AT4G38330, PLS, AT4G39404, AT4G39550, AT4G09915, MIPS1, FER1, AT5G01610, AT5G00785, AT5G01780, AT5G02220, AT5G05370, PRA1.B3, AT5G01375,
AT5G07230, IQD24, PEI1, MIR162a, NF-YB12, AT5G01545, HEMC, YLS8, KIWI, VPS20.2, TGA4, GRF6, APT5, EMF1, AGP15, AT5G01925, AT5G12050, MED19A, AT5G12470, AT5G13100, SAG29, AT5G13760, AT5G19300, VAMP714, QQT1,
ADT5, AT5G23280, AT5G23680, AT5G23690, AT5G24070, AT5G24870, COL4, AL4, AT5G26790, AGL93, AT5G36002, RVE2, AT5G38220, AT5G40340, EMB3012, AT5G42440, HB27, AT5G06405, AT5G06415, AT5G42880, RD21B, SUVR2, MCM3, AT5G47030, AT5G47229,
ERF5, BBX8, AT5G48760, AT5G48775, AT5G50450, CRF3, AT5G57080, AT5G58720, HAI1, AT5G62130, ERL1, BT1, AT5G09170, AT5G09195, XRCC2, TGA1, AT5G65290, GRF8, AT5G65440, SKIP2, CYCD3;2, AT5G67550, ARLA1D, UGT72B3, AT1G01830,
AT1G01840, AT1G02330, GL22, GA2OX6, ERF10, AT1G03810, c-NAD-MDH1, AT1G04420, AT1G07128, STN1, AT1G07200, AT1G07870, AT1G08240, TIL1, AT1G04647, AT1G08315, PRA1.E, SRC2, AT1G09730, AT1G09740, RAS1, GLP7, AT1G10717, AT1G10720, AT1G11950,
AT1G12030, DDF1, AT1G05013, GAPC2, AT1G14460, AT1G14470, PER4, HB32, AT1G05137, AT1G15002, AT1G15010, AT1G15015, CCR1, AT1G16510, AT1G19210, AT1G21528, PUM20, AT1G22110, AT1G22900, AT1G22910, SPDS1, AT1G24095, LGT9, AT1G25400, GUT2,
APT1, MAP65-8, AT1G06433, AT1G31920, AT1G32690, AT1G32740, AT1G32928, AT1G34200, EMB2756, AT1G35430, AT1G35510, FTM1, AT1G45688, AT1G47610, AT1G07573, PUB26, TCP3, AT1G53290, PGSIP4, AT1G08037, PLDEPSILON, PRA7, AT1G55340, SIP1, VIM1,
ALA3, AT1G59960, AT1G59970, PG1, BRD4, AT1G62420, AT1G63480, RBOH F, AT1G65070, AT1G65080, AT1G65760, CMPG1, AT1G67750, AT1G68140, AT1G68670, LINC3, MMP, AT1G70175, KCS7, AT1G71170, AT1G71180, AT1G09293, AT1G72200, MPK15, AT1G73875,
UGT89B1, AT1G74390, AT1G74400, AT1G74929, ORA47, AT1G75000, AT1G75360, AT1G75800, AT1G09637, AT1G76700, PIP5K2, AT1G78060, UNE2, UGT85A4, AT1G78280, AT1G79080, NUA, AT1G79290, AT1G79300, MC7, ALDH5F1, ALIS5, AT1G79470, AT1G79720, AT1G09937,
OFP14, AT1G80040, AT1G80610, AT1G80620, CCR2, RGA1, RIE1, PP2-B10, AT2G02370, AT2G04740, AGL44, AGP9, MLO8, TPS11, SHT, MUR3, AT2G20390, AT2G20400, GEM, ASG1, AFR, AT2G24545, AT2G25690, PAPS2, AT2G25870,
AT2G27080, AT2G27580, DRB2, AT2G08365, ASL5, AT2G30505, AT2G32970, IAA13, AT2G33730, AT2G33830, PTAC12, ATL9, AT2G35200, bZIP16, AT2G35540, OFP15, AT2G36210, AT2G08780, AT2G36220, ABI5, AT2G36280, AT2G36580, AT2G36670, AT2G37310, AT2G37320,
AT2G37580, AT2G37585, AT2G37750, AKR4C8, AT2G37820, AT2G37980, AT2G38025, AT2G38030, CAC3, EULS3, RTFL8, AT2G39980, PYL6, AT2G40640, AT2G09160, AT2G09280, ARP, AtMT4a, AT2G42485, GRF9, AT2G44370, AT2G44770, HAM1, AT2G45290, AT2G09630,
AT2G09635, AT2G45685, BAM7, ROPGEF4, AT2G46535, SDR3, AT2G09835, DUF5, AT2G47630, AT2G47710, AT2G47720, GSTF8, AT2G47820, AT2G47830, Tic20-II, AT2G47844, AT2G47850, AT3G01760, TMAC2, AT3G01115, AT3G03150, AT3G03160, AT3G03280, AT3G03350, CYP89A9,
PPCK2, AHL19, PR4, AT3G04930, AT3G06470, AT3G01935, AT3G07120, MYB1, HCF152, AT3G10720, AT3G10760, AT3G02395, AT3G11415, ARP5, AT3G12385, AT3G12390, AT3G02595, AT3G12860, AT3G13226, AT3G13228, AT3G13403, AT3G02745, AT3G15200, AT3G15350, AT3G16200,
AT3G17770, AT3G17780, AT3G18050, AT3G03635, AT3G18170, AT3G18230, AT3G20640, AT3G21320, AT3G22160, FHY3, POP2, AT3G23750, GATA1, AT3G26510, AT3G26512, AT3G26580, TSO2, MYB21, AT3G28850, HB34, ERD5, AT3G47040, REF6, AT3G48510, AT3G48660,
IDN2, AT3G48980, AT3G49220, ATG13, BCAT3, CEJ1, AT3G50270, AT3G50350, CEN2, AT3G50420, AT3G50430, AT3G51670, SDR2, AT3G52710, AT3G52870, AT3G52990, AT3G53170, NodGS, AT3G53400, AT3G56020, AT3G56030, AT3G56060, AT3G56360, PAO3, AT3G60260,
SHOT1, PEX11E, AT3G61080, BAP1, PANB2, AT3G61540, HWS, AT3G61820, AT3G61825, GLP10, AT3G62260, PLP9, AT3G63450, TTA2, AT3G63510, KEA2, FRI, AT4G00750, TIP1;3, PPa5, AT4G01810, SYP42, AT4G02200, SRF3, AT4G04625,
GSL1, AT4G12270, AT4G12450, AT4G06175, AT4G14090, AT4G14096, AT4G14490, AT4G14500, IAGLU, AT4G17100, AT4G20880, DOF4.3, DOF4.5, AT4G21903, AT4G22560, AT4G22860, TRE1, AT4G07235, AT4G07240, TLP1, AT4G07285, AT4G24805, TPD1, AT4G25835, AT4G27270,
AT4G27280, AT4G07895, OPT6, CRF4, SNF7.1, AT4G29270, LCR23, AT4G29370, AT4G30060, AT4G31890, AT4G32340, AT4G33905, AT4G08885, KCS16, SSR16, ROC5, LTO1, SEN1, AT4G36050, bHLH11, AT4G36180, AT4G36190, AT4G36230, RAP2.10, AT4G37100,
HLS1, AT4G38660, AT4G39600, RABH1c, AT4G09995, AGP3, AT5G00735, AT5G00740, FHL, AT5G03350, AT5G03355, AT5G03510, AT5G05320, AT5G01055, UGT76C1, AT5G06260, AT5G06265, AT5G06980, AT5G01295, PRA1.B6, AT5G01345, AT5G07175, ERL2, AT5G07850, PAS2,
HK5, AT5G11550, TINY2, AT5G11700, AT5G11710, AT5G11770, AT5G11780, EMB3135, LRP1, AT5G12420, AT5G13260, SIG4, AT5G02205, AT5G14285, NRT2.7, AT5G02335, AT5G02455, SEP1, AT5G16410, AT5G16420, AT5G17350, AT5G17540, AT5G19070, AT5G21960, CAF1b,
NAC089, AT5G03585, NIC2, AT5G23850, AT5G24000, AT5G03755, TIP, CNI1, AT5G27920, AT5G38710, AT5G40150, AT5G40153, CRK42, MED10A, AT5G41920, AT5G42470, AT5G42740, AT5G42960, KCS20, AT5G43830, AT5G44080, ERF9, AT5G44520, AT5G45630, MEE62,
PYL1, HB-7, LBA1, SLY2, AT5G48500, AT5G48657, AT5G48660, AT5G07255, AT5G48730, RUP1, AT5G52430, RCF3, AT5G53540, AT5G08065, AT5G08175, BBX29, ILR3, AT5G55040, LUT2, AT5G57410, AT5G57610, TRM31, AT5G58640, AT5G59055, AT5G59060,
AT5G59070, AT5G59395, AT5G59400, AT5G62865, AT5G63830, RSW3, PP7, VPS20.1, AT5G64120, EXL2, CMPG2, CGLD27, MATR, ATMG00780, ATMG00790, ATMG00800, ATMG00810
